Organism: Homo sapiens
Source: Harmonizome dataset Pathway Commons Protein-Protein Interactions
Set type: interacting protein
Association: protein-protein associations from low-throughput or high-throughput protein-protein interaction data
Measurement: association by data aggregation

Genes (4):
- GNAI1 (G protein subunit alpha i1)
- MLANA (melan-A)
- RPS27A (ribosomal protein S27a)
- SUCLG2 (succinate-CoA ligase GDP-forming subunit beta)

Set: GPR143
G protein-coupled receptor 143. This gene encodes a protein that binds to heterotrimeric G proteins and is targeted to melanosomes in pigment cells. This protein is thought to be involved in intracellular signal transduction mechanisms. Mutations in this gene cause ocular albinism type 1, also referred to as Nettleship-Falls type ocular albinism, a severe visual disorder. A related pseudogene has been identified on chromosome Y. [provided by RefSeq, Dec 2009] (NCBI Entrez Gene Database, 4935)
Link: http://www.ncbi.nlm.nih.gov/gene/4935
